# Precursor T-Cell Lymphoblastic Leukemia-Lymphoma

Organism: Homo sapiens
Source: DisGeNET, curated associations
Class: Neoplastic Process

Associated genes (53):
- PHF6 (PHD finger protein 6): score 0.70; CGI, CTD, GENOMICS_ENGLAND; 1 papers
- CNOT3 (CCR4-NOT transcription complex subunit 3): score 0.64; CGI, CTD, ORPHANET; 1 papers
- ABL1 (ABL proto-oncogene 1, non-receptor tyrosine kinase): score 0.60; CGI, ORPHANET; 1 papers
- TLX1 (T cell leukemia homeobox 1): score 0.60; CTD, ORPHANET; 3 papers
- NOTCH1 (notch receptor 1): score 0.60; CGI, CTD; 5 papers
- TAL1 (TAL bHLH transcription factor 1, erythroid differentiation factor): score 0.60; CTD, ORPHANET; 2 papers
- FBXW7 (F-box and WD repeat domain containing 7): score 0.60; CGI, CTD; 2 papers
- IL7R (interleukin 7 receptor): score 0.59; CGI, CTD; 1 papers
- LMO1 (LIM domain only 1): score 0.59; CGI, CTD; 1 papers
- MYB (MYB proto-oncogene, transcription factor): score 0.59; CTD, ORPHANET; 2 papers
- RPL10 (ribosomal protein L10): score 0.57; CGI, CTD; 1 papers
- RPL5 (ribosomal protein L5): score 0.51; CGI, CTD; 1 papers
- BAX (BCL2 associated X, apoptosis regulator): score 0.41; CGI; 0 papers
- BCL10 (BCL10 immune signaling adaptor): score 0.41; CGI; 0 papers
- BCL2 (BCL2 apoptosis regulator): score 0.40; CTD; 1 papers
- CDKN2A (cyclin dependent kinase inhibitor 2A): score 0.40; ORPHANET; 1 papers
- LMO2 (LIM domain only 2): score 0.40; CTD; 2 papers
- MYC (MYC proto-oncogene, bHLH transcription factor): score 0.40; ORPHANET; 0 papers
- STIL (STIL centriolar assembly protein): score 0.40; ORPHANET; 0 papers
- NUP214 (nucleoporin 214): score 0.40; ORPHANET; 1 papers
- TLX3 (T cell leukemia homeobox 3): score 0.40; ORPHANET; 2 papers
- BCL11B (BCL11 transcription factor B): score 0.40; CTD; 1 papers
- BCR (BCR activator of RhoGEF and GTPase): score 0.38; ORPHANET; 0 papers
- FLT3 (fms related receptor tyrosine kinase 3): score 0.37; ORPHANET; 1 papers
- SET (SET nuclear proto-oncogene): score 0.37; ORPHANET; 1 papers
- TRG (T cell receptor gamma locus): score 0.37; ORPHANET; 0 papers
- MLLT10 (MLLT10 histone lysine methyltransferase DOT1L cofactor): score 0.37; ORPHANET; 1 papers
- TRD (T cell receptor delta locus): score 0.36; ORPHANET; 0 papers
- JAK3 (Janus kinase 3): score 0.35; CGI; 0 papers
- PTPN2 (protein tyrosine phosphatase non-receptor type 2): score 0.35; CTD; 1 papers
- PICALM (phosphatidylinositol binding clathrin assembly protein): score 0.35; ORPHANET; 0 papers
- MTOR (mechanistic target of rapamycin kinase): score 0.34; CTD; 1 papers
- CCND3 (cyclin D3): score 0.33; CTD; 1 papers
- PTPRC (protein tyrosine phosphatase receptor type C): score 0.33; CGI; 0 papers
- STAT5B (signal transducer and activator of transcription 5B): score 0.33; CTD; 1 papers
- TRB (T cell receptor beta locus): score 0.33; ORPHANET; 0 papers
- DNM2 (dynamin 2): score 0.32; CGI; 0 papers
- SPI1 (Spi-1 proto-oncogene): score 0.32; CTD; 1 papers
- TRA (T cell receptor alpha locus): score 0.32; ORPHANET; 1 papers
- TYK2 (tyrosine kinase 2): score 0.32; CTD; 1 papers
- ZFP36L2 (ZFP36 like 2 zinc finger CCCH-type): score 0.31; CTD; 1 papers
- MYCN (MYCN proto-oncogene, bHLH transcription factor): score 0.31; CTD; 1 papers
- STAT1 (signal transducer and activator of transcription 1): score 0.31; CTD; 1 papers
- KDM6A (lysine demethylase 6A): score 0.31; CGI; 0 papers
- TCL1A (TCL1 family AKT coactivator A): score 0.31; ORPHANET; 0 papers
- ABCG2 (ATP binding cassette subfamily G member 2 (JR blood group)): score 0.31; CTD; 1 papers
- DDX3X (DEAD-box helicase 3 X-linked): score 0.30; ORPHANET; 1 papers
- HNRNPH1 (heterogeneous nuclear ribonucleoprotein H1): score 0.30; ORPHANET; 1 papers
- SALL2 (spalt like transcription factor 2): score 0.30; ORPHANET; 1 papers
- SMARCA4 (SWI/SNF related BAF chromatin remodeling complex subunit ATPase 4): score 0.30; CTD; 1 papers
- ZBTB16 (zinc finger and BTB domain containing 16): score 0.30; ORPHANET; 1 papers
- CTCF (CCCTC-binding factor): score 0.30; CTD; 1 papers
- ECT2L (epithelial cell transforming 2 like): score 0.30; CGI; 0 papers

UMLS: C1961099
